Organism: Pseudomonas aeruginosa PAO1
Source: Gene Ontology annotations
Aspect: molecular function
Evidence codes: IEA electronic annotation

Genes annotated directly (2):
- PA1673 (bacteriohemerythrin): enables, IEA
- fhp (flavohemoprotein): enables, IEA

GO term: oxygen carrier activity
Binding to oxygen and delivering it to an acceptor molecule or a specific location.
Identifier: GO:0005344
Parent terms: is a molecular carrier activity
